Gene set: Hic1
Organism: Mus musculus (genes given as human orthologs)
Source: Harmonizome dataset JASPAR Predicted Mouse Transcription Factor Targets 2025
Set type: transcription factor
Association: target gene-transcription factor associations predicted using known transcription factor binding site motifs
Measurement: association by computational motif search
hypermethylated in cancer 1. This gene functions as a growth regulatory and tumor repressor gene. Hypermethylation or deletion of the region of this gene have been associated with tumors and the contiguous-gene syndrome, Miller-Dieker syndrome. Alternative splicing of this gene results in multiple transcript variants. [provided by RefSeq, Sep 2010] (NCBI Entrez Gene Database, 3090)
Link: https://ncbi.nlm.nih.gov/gene/15248

Genes (2500):
VN1R5, PRAMEF7, KRTAP4-5, SPIN2B, H2AL3, SPIC, SYCP3, KLK1, OR5P2, SMARCD3, SERPINA3, ZNF34, MRGPRX1, FBXW12, OR8K3, FAM9B, PRL, LOC107987479, CD300LF, KRTAP10-11, IFT70B, CYP3A5, CSTA, ZNF845, EIF1AY,
IFNA7, SPOP, LY6S, MAGEA10, OR4A16, OR4C15, CDC5L, SULT2A1, GBP6, KRT6C, OR8G5, OR14C36, RNASE3, CES2, SERPINB9, VN1R4, GAL3ST3, ZNF429, OR10A3, HAMP, REG1B, OAS1, OR5AN1, HSD3B1, CD209,
PRR23B, ANG, OR5B3, ZNF780A, SLC38A1, OR2H1, APOL3, CLDN34, SERPINB6, POTEA, RDH16, SLC22A9, GPR61, KPNA2, GSDMC, PPY, DCAF12L2, CHAC1, BCL2A1, DDX59-AS1, OR7G1, TCL1B, DDRGK1, KCTD3, RBMY1D,
ROM1, EML3, PIKFYVE, MINDY4, OR2A1, BHMT, TP53RK, RARRES2, KRT2, SELENOP, KLRB1, PRSS2, GAPDH, CRYBB2, CTAG1B, MAGEB6, USP32, MAPK1IP1L, H2AB2, TIRAP, MYCBP2, GZMB, KIR2DL4, FASN, NLRP4,
IRGM, NDUFAB1, MMP28, PHF11, COLEC11, ZNF724, CARS1, SOST, ACOT1, RNASE12, NAT8, TMT1A, RGS9BP, OR14A2, RCAN1, KRT1, PRPH2, SPINK4, ORM2, PLEKHD1, MEA1, OBP2B, SLC5A10, TSGA10IP, NIPAL4,
HSD11B1, PAM16, EGFL7, FOXP2, BPIFA1, CCNA1, MUSK, SPNS1, LMOD3, TAS2R13, OR2T5, CIPC, TCEAL6, PCDHB5, SERPINB1, SCNN1A, TRIM6-TRIM34, DYNLT1, KIF1C-AS1, SDHA, CCDC127, RNF39, OR2AG2, CES1, ZNF775,
CYP4F12, TBC1D24, SLC41A2, SERPINB3, PCNX4, RIPK2, IDUA, NNT, PADI6, KRTAP4-3, SPINT4, LMNB2, LILRB5, OR4X2, MSANTD5, BTG3, BPNT1, TTC39B, FPR2, TBL2, SYCP2, CHIA, IFIT1B, CLIP2, SOHLH1,
LRP1B, SMIM29, RCE1, KRT79, OR2W1, KRT33A, OR2W3, HEMGN, ANTXRL, LGI3, SCN11A, ENTREP3, DNAAF3, ALOX15B, PRKD2, ADORA1, OR5H15, HNRNPAB, ACVR1C, SCX, DHRS11, TRAPPC3, CRTAC1, GLDN, NUDCD3,
SMARCAD1, SFT2D2, OR56B2, FAM3B, KCNT1, RAD51B, CYP4F2, IL11RA, SCGB1C2, BDKRB1, ATP13A4, FTH1, CCT8L2, NPRL2, CDH17, CDKN2D, NANOS2, PSAPL1, BCAS1, RHBDL1, KMO, SGO2, JPH3, NOP53, NR6A1,
KRTAP13-3, KNG1, TAAR8, SPOCK1, NTRK1, MRPS34, ARHGEF10L, SETD4, CCDC71, TAF1C, OR10G3, CHGA, COMMD1, CRYL1, HDHD3, CAV3, YIPF7, TPM4, SEMA4B, ASPDH, EIPR1, ANKRD6, HAO2, MROH6, C1QTNF1,
STUM, RNF123, IPO4, TCHHL1, NR1I3, PPP2R2D, SERPINE2, FGFBP3, LALBA, B3GALT1, THTPA, POLR3K, TIAM1, CSTB, DMTF1, PLCXD3, ZNF689, POLR2L, TSPAN4, TOR1AIP1, ERCC5, MCCC2, PDHA1, ARHGAP11A, DHCR7,
LY6G6F, RNF7, HSD17B4, CD300E, DDI2, LAMTOR5, KCNH8, CSGALNACT1, RNASET2, C1D, ADRB2, DNPEP, RABGGTB, FRAT1, CNMD, SLCO3A1, TMEM72, CATSPER1, TXK, LCN12, PNLDC1, ARL16, HGS, H2BC13, LOC112694756,
UROC1, ADGRG1, WDR38, ABCB6, EMP1, CHAD, RIOK3, CYP19A1, GEMIN8, POLR3H, LAMA4, TMBIM1, NQO1, PPM1B, SOAT2, TIGAR, NDUFB11, ETV3, ENOX1, POC1B, RAB20, TEX47, SYNPO2L, PDE11A, FFAR3,
TMEM121, DYNLRB1, POMC, MYOD1, IBA57, CXADR, SLC35B4, CPXM2, RNF26, DTD1, ARPP19, ITSN1, PABPC1L2B, SLC52A1, FBXL6, CXCR4, SHISA4, OR6B3, NWD2, RSPH3, ALPP, ADGRL1, RGN, PLEKHS1, SPATA31F1,
GDPD2, ERMARD, MPG, ATL2, RDH12, PCDHB11, TAC3, MOGAT2, KRT5, TAS2R14, TPSB2, OR5K3, MEX3D, R3HDML, PLA2G2E, HOMER2, PIGBOS1, NSMCE1, GJD4, BCKDHA, SSX4B, SSTR5, MYH8, SLAIN2, DEFB115,
FAM236B, WDR48, TNFRSF11B, U2SURP, ERMAP, SARDH, LMTK1, REG1A, PGAP4, OR2D2, SPCS3, TAS1R2, OR4C11, ENO1, PNLIPRP2, PLSCR1, C8A, CCL21, ADAM12, OR51F1, ALYREF, UGT1A6, TMEM239, SMIM38, IL34,
ATP8B4, GNA14, UNC13B, ARHGAP20, LRRC8C, SNTN, CHRM5, WDCP, ZG16B, SPATA25, SGCG, TMPRSS7, RNF186, ZNF395, ZNF316, NANOS1, PPM1N, LDHD, INSM1, STAT5A, DCLK3, ETS2, UNK, RIN3, ACADS,
MOG, LOC102724428, MYOT, LACTBL1, CRYAB, F2RL3, PCDH20, NIPAL3, STPG1, DLGAP5, TNFRSF9, PARK7, COQ10A, SLC25A1, SH3BP5, KLHL26, RCOR3, HOXA1, AHCY, PSMB10, CELA2A, ARHGEF40, C1R, TRPV6, RAPGEFL1,
TEDDM1, RRN3, DDX56, HSPA2, THOC3, ASB18, KRT75, STRIP1, MRGPRF, RUSC2, SERPINA1, DIS3L, RAP1GAP, TRPC4, SLC16A5, PRSS48, RBM24, METTL1, EEF1AKMT3, PARPBP, NUP37, GPR31, CBX6, ESYT3, EIF3M,
TTC7B, SLC13A5, GAL3ST1, WDR89, ELP3, PDHX, SPESP1, SEPTIN3, NTSR2, NUCB2, TNFRSF25, GBA2, JMJD8, JKAMP, CXCR5, OR7E24, PCDHB16, ENPP6, SLC2A13, ADRA2C, ANKRD33, CREB1, CPLANE1, PDCL3, OR1N2,
RPLP2, SATB2, APOA4, SERPINB8, SOFU1, PDZD2, GPR152, OR6C76, SLC1A4, HFE, ATAT1, ERICH6B, ZBTB45, DAND5, RMDN3, ARHGEF7, TRIM63, CAPN2, RAB44, HID1, FAT2, CLEC2D, SLC43A2, FAM209B, TRIM5,
NDUFB2, AQP7, ZBED6, ZC3H11C, FLCN, CNTN5, TEF, NHLRC1, KIF23, FITM1, MMP8, GARIN2, GALK1, CHRND, JPT2, SLCO1A2, CLCA1, NOD1, HES5, GLI1, SULT1C4, FA2H, FAM110B, SC5D, GDNF,
ARHGAP24, OLFML1, ARHGAP40, TMEM114, CCN5, IL24, MED31, DERL1, EHD3, GLYAT, LMBR1, NDRG2, AGER, TMEM45A, FGF5, LGI1, SYDE2, EPB41L4B, RDH5, MED25, EPX, WFDC8, DNAJC9, UCHL3, TRAK1,
REEP4, WNT10A, GPR119, CKAP2L, ZSWIM3, CFAP300, SCRN1, COL20A1, PCDH10, SRPX, CBR4, GJA8, EXOSC2, CCDC192, SLC25A34, SV2B, ACE, EEF1G, PAGR1, PRRT2, TAF7L, LRRC3C, PLA2G4F, RUFY4, CNOT6L,
OR2AK2, OR6C1, RNF133, RASSF3, ZNF280D, LIMS2, CRY2, KRT23, KRT39, IL12RB2, PTH2R, SAMHD1, ADAMTS13, GPR180, CD1D, MRRF, NCOR2, AWAT2, SACK1C, IL20, TET1, CAPN11, DCDC2B, CCDC34, SP8,
KRT10, ERC2, NRSN2, CD2AP, OR8H3, PITX3, TMEM89, KRTAP8-1, ANKRD46, FOXN1, RASAL3, OR5T2, CNTN4, ZCCHC24, S1PR5, SACK1G, VWCE, PHGDH, TERT, MYBL2, NUMBL, SCD, PDPK1, TSPAN32, SLX4IP,
MKKS, ACOT7, LPAR1, CBR1, DNASE1L3, OOEP, CXCL16, CSRP3, LTC4S, CEP112, HDDC2, KCNIP4, RHOT2, CALCB, CEBPZ, NDUFAF7, ELMO3, TSG101, MRPL34, WIF1, RGS14, ITIH6, HOMEZ, TMEM62, KMT5B,
SLC24A5, VAMP2, SMPX, FYCO1, CACNA1H, VSIG2, ESR2, MAPK15, TAGAP, ATP5PO, RAMAC, ZNF274, SCN8A, PWWP2A, TCERG1, OVOL3, KCNF1, GLIPR1, APBA3, MRPL54, TWSG1, TREH, KRT80, CERS1, DIABLO,
OR2AJ1, SLC67A2, SNX4, NIBAN3, SBK2, TNNC1, GPNMB, ADCK1, OR10AG1, CYP2A7, CD164L2, FOXI1, VWA3B, OR52N4, AKR1C1, NPPC, CPPED1, NDRG1, HECW1, MPZ, CPNE9, POU3F1, CMC2, ADRA1D, CAPN12,
WIZ, ADAT3, TAMM41, RPGRIP1L, CEL, KRABD3, METAP2, AKAP1, OR4K15, THSD7B, SYT6, PARVG, WDR25, DNAH10, FCGR2C, ATP8A2, FBP1, KRT77, RPN1, SLC2A7, SPMIP3, CEP43, LRAT, NEUROG3, GLIS3,
ZNF233, TMEM174, DPEP2, SELENOT, GRHL2, ATP2B4, CARD14, BTRC, PTGS2, RAB26, HEATR3, NPAS1, B3GALT5, RCCD1, RHBDF1, OR56B1, MAP3K9, SYCN, EIF2AK1, SLCO1B1, MTLN, KRT15, SENP2, PTGDS, PDHB,
ADCY6, KCNMB3, MUC20, IGFBP2, TAS2R10, PRSS57, LYPD4, DMRTC2, LZTFL1, HARS1, ANGPTL2, NUDT11, NEMP1, MFAP5, PAXX, BRD10, SLC15A2, CKAP2, ALDH1A1, GARRE1, ACOT12, STK11IP, JAG1, CNOT6, PSPN,
TPRG1L, FBXO46, DMRT2, CRYZL1, PTCHD3, GMNC, SPAG6, CADPS2, TRIML1, IL9, BLOC1S1, TSHR, KIF24, PRR5, PRDM12, ARHGEF9, TCAF1, LHFPL3, MYH7, BICDL2, PRSS56, YJU2B, TPM3, SPART, TOMM6,
TEP1, EFCAB13, DSC3, TNFRSF10D, ZNF365, SLC35H1, RBM14-RBM4, NCEH1, SERINC1, RNF138, DDO, SYT15, ENTPD4, VWA7, TAF10, PCYT2, TMPRSS4, GDE1, E2F2, SNF8, RASSF6, ADH1B, CDH15, GRM7, ZNF519,
MYEF2, CLEC9A, SPRED1, MRPL30, SEC14L2, OR5D14, PRR22, TCF20, HR, ZNF45, TTR, PRSS21, PLA2G3, EVPL, EPGN, LOC102724652, NUCB1, MFAP1, MRPL40, MNDA, CATSPER3, XPA, SV2C, AMN, CLEC4C,
SLC37A1, ADGRD1, DIDO1, KRT71, IQUB, CAPN9, ZFP64, TMEM230, PKP3, PARP10, CLDN3, C4A, CERS6, UXT, DCLRE1C, KMT5C, CFAP418, COL9A2, EPS8L3, MAP4K2, NME9, DRD4, FREM1, DYNLT2, PEX11G,
ANAPC1, DPH6, RIMBP2, FYB2, MMP16, THEM6, PXMP2, UNC5C, STRN4, ANKRD16, FBH1, NLRP3, ANP32A, MARCHF2, HEPHL1, TSPEAR, UBE4B, MTERF4, RFESD, CBX3, CD163L1, LYPLA2, KBTBD2, CFI, HDDC3,
GPR88, ATRAID, FARP2, PI16, FAM107B, SDCCAG8, EXOSC5, POU2AF2, DGKQ, IFI44L, LTBP3, SYSRN, DEFA6, RAD50, PNPLA5, PTPN22, GABPB2, ECH1, NTN3, SLC7A2, ARPC1B, MORC2, EIF4G2, PPRC1, LDB2,
RCC2, ZNF148, INTS3, KRTAP3-3, RASA3, ADIG, PLIN4, ICA1, CALHM1, VILL, MPP2, NUBP2, PPP3CA, RSPH9, TPGS1, SRPRA, PRRT1B, A4GALT, KIF18A, METTL15, SLC44A3, PRSS27, SLC6A4, MS4A8, SEMA3B,
PIK3R5, MYLK2, PRDX5, POLA1, IL2RA, TCERG1L, ARHGEF28, GSTP1, OR10X1, KRT14, LYPD8, ELMOD2, IHH, LGALS12, ELF4, TAC4, HTR4, SLC36A3, EPS8, MAP4K5, JOSD1, JPH2, VWC2L, OR7D4, KRT28,
ANP32E, IFRD1, CD151, RTCB, GPR37L1, ALDH1L1, FAM110A, TBX22, NUP188, FBN1, DOLK, PERM1, LGALSL, SLC5A8, BSG, NUSAP1, LDB3, NEUROD6, SLC24A4, NKX2-6, GLT6D1, CPLX1, VCP, SLC7A10, RPL19,
PRELID3B, FAM50A, ANKRD37, CCL8, RFLNA, GCC2, FAM25G, ACTMAP, CLTB, KLHDC7B, CC2D2A, XPNPEP2, DAGLA, IL17C, FRY, NAA15, RAP2C, ZGPAT, CLDN8, ARMC1, TULP4, SPATA31H1, GPX2, AGXT2, KDM4C,
CYP20A1, CCDC137, SDF4, B3GALT6, NLRP10, CRLS1, FGD2, KRT17, DPH7, SPRED2, PEX39, TMEM176B, HMGCLL1, TRIT1, SMG8, MUSTN1, BAIAP2L2, CCDC200, RPL11, OR2Y1, XPO6, BLK, PTPRQ, MAN1B1, SLC7A11,
CFAP97D1, XIAP, CHRNA5, TEX261, VPS4B, CNRIP1, SEMA4C, XKR5, FAM167A, ABCD4, TUBB, GPR158, SULT1C3, CLIC3, SOD2, SAE1, AMDHD1, PTK6, SLC13A1, TP73, SIAE, YPEL2, ZNF665, RAB3GAP1, ZMPSTE24,
YIPF6, PSMG1, SERPINA9, CS, PIPOX, TFDP2, FBXO28, SLC50A1, ERICH3, PLAAT3, IRF2BPL, SLC26A7, RBM15, FAM78A, VSIG8, OR10J5, NSMF, SCRIB, BPIFA3, ZNF260, MMEL1, ZDHHC12, MCRIP2, FNDC7, VTI1B,
DPY19L4, GGPS1, SH2D2A, SYF2, REP15, OCEL1, TUSC3, LMOD1, PUF60, NLRP9, CATSPER4, DHH, FYTTD1, RUBCN, SMCO1, PRRG1, RBM19, PRPS1L1, NOL6, GPR33, TSNAX-DT, TK2, C1QL3, HBQ1, HS6ST3,
KBTBD13, ACER2, KRABD1, WTAP, STAP2, AJM1, LMNTD2, ENTPD6, AKAP3, ARHGAP9, IFITM5, SIPA1L3, OR11H7, KCNA10, PLPP2, ATP5F1D, SPINK13, CEMIP, EHBP1L1, USP30, METTL26, COQ9, SEC24B, CIAPIN1, RNF144A,
LRRC75B, CES4A, FAM181A, TNFAIP1, IFT20, TCF19, CCHCR1, PCSK9, EIF2AK3, MYL7, AGXT, DORIP1, PADI1, GLCE, GRM5, ACTR6, PDLIM7, RP1L1, RNFT2, DPYSL3, SPRING1, SLC10A6, DET1, ARMH2, ENDOU,
CLDN17, FXYD6-FXYD2, PCDHA4, MYO5A, ABCC5, MC3R, FKBP10, FOXB1, NRDE2, STMP1, MMS22L, PLEK2, OR52N2, OR4C45, PTX3, KBTBD7, SERP1, EIF2A, SLC12A8, PRELID1, YWHAZ, SLC1A6, TMEM59L, PLCL2, GSAP,
TRPM5, ETNPPL, TMEM92, VWA3A, ATP13A3, SGCA, GTF2IRD1, GORASP1, TTC21A, UCKL1, CEACAM18, MKLN1, SVOP, CCDC42, ATP6V1E2, TEX26, P2RX1, FAM163B, CD101, TTC17, WNT5A, FBXL22, SYNE1, PALLD, BIN2,
RDM1, MCOLN3, NOX3, TAS2R46, CTXN2, CCDC71L, HDAC3, RELL2, GNPTAB, DRAM1, SYNE4, LYZL2, NPY4R2, CYSLTR1, VGLL3, SLPI, MTA1, WDR35, MBD6, SERPINA2, SEPHS1, PXYLP1, IL13, LRIG3, NLGN3,
AOC1, PMVK, PTGR1, FZR1, PTBP2, CHL1, CRIPTO3, MORN4, DDX18, CRISPLD1, HTR3A, GABRP, CCDC149, DCAF17, OR2T8, CPA4, GRHL1, BCAR3, ZNF865, PLCXD1, OR11A1, EMP3, FSD2, KCTD4, MCAT,
TSPO, SEC14L4, DDX3X, KIF19, DLAT, AMMECR1L, CCDC124, HP1BP3, CSF1, GRAMD4, CYTIP, EFNA2, IFT80, P2RY4, PER1, MYL10, SSRP1, P2RX3, OR1A2, STARD13, KRT72, ANKRD42-DT, FBXL16, PXDN, LHPP,
PPP3R1, ATP4A, GPR62, IGFALS, FKBP6, PITPNA, SMAP2, LRTM2, NMNAT3, NSF, TTC9C, SLC7A3, GTSE1, B3GNT9, CCDC70, CREBL2, LMAN2L, CMTM2, CLDN11, ZP2, MRPL35, PTK2, WDR62, PIAS1, SDCBP,
WDFY4, AARSD1, DOK7, RNF10, BTC, SOX8, HJV, NTRK3, ZSWIM2, SATB1, REM1, KLHL32, CMYA5, PAQR7, PAH, TSPAN9, SLC26A3, SLITRK4, MYBPH, SCML4, KRTAP5-11, ZNF354A, KLC3, IGFBP7, SERPINB12,
DOCK3, PLCXD2, SPC24, OR5J2, ADAM17, GALP, HSPH1, ARRDC4, HSPA9, MMP1, RTL6, SPACA9, RINL, DNAH6, KCNG4, BCL2L15, SMOX, PON1, TECPR1, DMXL2, GCH1, ANLN, ITGB8, UMODL1, MRPL1,
PDCD1LG2, PID1, ZNF784, IFT122, MBD4, GARIN4, NID2, ACOT9, BMP1, CFAP206, WFDC1, MIURF, MYH13, LYG1, NFAM1, CYB561D2, RSAD2, RUNX3, CLN3, FILIP1L, NRCAM, ZRSR2, ZNF496, TRPC4AP, COL11A2,
TAB3, COG4, LY6D, GPER1, KIAA2013, PNCK, RRAD, SLC35G2, UQCRB, IL1RAPL1, ADAM32, MBNL2, SLIT2, SYBU, BRS3, PCCB, DZIP1L, SUSD5, PIK3C2G, SBF2, ADAMTS5, ABLIM2, TMEM254, SLC8B1, PRICKLE1,
OSBPL7, TRABD, HOATZ, SYT13, C2CD4D, POPDC2, HUS1B, RDX, UGT3A2, SIAH1, FHIP2A, PCP4, PTPRU, PSMA6, PTPRCAP, CNBP, MPRIP, INCENP, CARMIL3, RCAN3, THRSP, DEFB107A, UTS2B, MCRIP1, CRAMP1,
LCN9, SPRTN, SMARCA2, TMEM207, PPP1R17, BBS9, CFAP107, PER2, ODAD2, RPL15, CIMAP1A, TJP3, HAPLN1, GPM6B, OR52B2, TMPRSS9, METTL16, SLC39A14, STAB2, NRARP, TBC1D10B, FABP1, KLHDC7A, LEFTY1, AGTRAP,
CAPZA1, KIF17, ANKRD65, MTERF2, TPBG, HRAS, LRRC56, PRDM8, PTDSS1, BUD23, AOC3, KCTD6, GFPT2, KCTD13, NIT1, PFDN2, SEC22A, MFNG, PSME1, RAB27A, KIAA0825, PLAC8L1, CACNB1, CLDN25, ADAMDEC1,
GPT2, CHADL, OR5AS1, PRSS55, MMP21, SYT3, CD200R1, GRIP2, FCN1, SMYD1, LRRC37A2, SST, ARHGDIG, CCNQ, RBM33, TNFSF15, LYPD1, SEC24D, OR1D2, DTX3, FAM111A, DNAJC30, TAS2R16, PMIS2, NUDT17,
UBE2T, ADAMTSL2, B3GAT2, SNX25, CFAP97, CABYR, NDUFS2, SLC19A1, SELENOK, CHIT1, YWHAH, ZBTB8A, CISD3, DHDDS, SLC5A12, CD82, RCBTB1, PPEF1, AUNIP, INSL5, SCNN1B, ZIC2, EMID1, MMP23B, RAD51D,
SARS2, SLC39A13, GADL1, CDO1, AXL, OR10H2, TUSC2, GORAB, KLHDC10, PPP4R1, DGCR2, TSSK2, DNTT, POLR1B, NCOA6, NCS1, GMNN, TNFSF12, RIPOR2, GUCA2A, DRP2, KCNK6, NFX1, RAB4A, RAB11FIP5,
RCHY1, PCDHB4, UNC5CL, CDIPT, KANK1, ITCH, CREB3L3, ATPAF1, OSR2, RBM20, C5, CTCFL, RSAD1, CLK4, SORL1, MELTF, HDAC7, SMAD2, NADSYN1, ATF6, SDR42E2, MX1, ESPN, WASF2, KRTAP7-1,
DPYS, PEMT, PCNP, DUSP13B, TSPAN31, TXLNA, DNAH17, RIMKLB, GRHL3, PFKM, IL11, TMEM190, PINX1, HELB, LFNG, ITGA8, SLC27A5, DPM3, WDR20, NAGK, TF, CIB3, FAM180A, ALX4, CAMK2N2,
KRTAP11-1, ZFP42, PKN3, HSPE1, TMCO6, ABLIM3, TSC1, CCDC102A, PYCR3, MATR3, TRIM45, ANKRD39, ALOX5, ORMDL2, ELAVL3, SKIDA1, PUM1, APBB3, SLC35A4, OPN1MW3, TCP10L, TACO1, PFN3, MAT2B, RCAN2,
ANPEP, SLC35B3, PEX16, LARGE2, EPDR1, SIPA1, DRC9, RRP15, PTN, ACAD10, ABR, TLR1, RPS6KA4, RGPD1, GSG1, HSF1, BOP1, RAB11FIP4, CLEC3B, CEACAM21, TSPAN15, ASB14, PDXK, NCSTN, FAM120B,
CCT8, LIPF, NXF2, MDGA1, FLRT2, RARG, SLAMF8, MRGPRD, NLRP6, DBX2, LRP12, BTBD8, RPLP1, TRPV5, LDLRAD2, MTCH2, FUT7, CHTOP, CREG2, RABEPK, DNASE1L1, GDF9, TAFAZZIN, FAHD2A, SH2D4A,
SCNN1G, TMEM252, PLCB3, RBM22, KIFC1, MRPL12, NLK, RAB9B, PABPC4, TRAPPC10, PPP1R9B, FAM184A, TNIP1, DYNC1I1, SLC25A10, PLA2G4D, KCTD11, KRT12, MS4A7, UGT2A1, LRRFIP1, WRNIP1, CFB, DESI2, ZDHHC22,
TMPRSS5, NAIF1, LGALS4, DOCK2, DNMT3B, RBM38, LGALS3, EVX2, MBL2, LGSN, NEU2, RAP2B, PRSS35, EFS, HECA, BLCAP, GPR146, TMEM102, TCEANC, HSF2, STAC3, ZNF644, SLC8A2, HRH4, ALKBH5,
MOCS2, MEGF10, SLC35F3, TCIM, RPL10L, ZNF446, IGSF8, CA5A, PHF14, COXFA4, PRR35, RNF139, SLC2A5, POGLUT1, PKD2L2, SLC2A2, TSSC4, SLC39A4, ABO, ERLN, OR4F17, ZYX, ANKRD13A, MAK16, SUMF1,
PRSS33, SLC27A6, DSPP, ACADL, TDO2, KRT18, HIPK1, HIVEP1, KCNK7, FGF20, GIPC3, GABRR3, TNKS, OTOF, SPTSSB, CLEC4G, HIC1, ZMYM3, KLK14, SPATA32, TDRKH, PDIA2, NAXD, FBXL12, DLX1,
ODAD3, SAR1B, CHRNA4, TRIM3, GNG12, GPRC5B, POLN, HAUS3, IMP4, DTNA, MOB2, TRH, NCAPH2, ATIC, LMF2, INSR, SYTL3, CER1, OR10D3, BMP3, RPS6KL1, XRCC6, CACNA2D1, ZFAND5, PKN1,
SLC51B, SLC22A13, TMEM69, PMEPA1, MAMSTR, CES5A, VPS26B, NCAPD3, TBC1D4, MLANA, SSTR3, BMF, RIOX1, CDC42EP2, RESP18, SLC44A4, TTPA, ATG4A, NRG2, RAB7B, RNF113A, OR4C12, RAD54L, RIPPLY2, SYNE3,
KRT84, RNASE4, ICAM4, SOCS4, HSPB8, AAK1, BEX2, DFFB, CEP104, COASY, SHISA8, WNT3, AQP12B, MARCHF1, RSPH14, NCAPH, CDR2, LRRC59, NAA16, SGK3, GALNTL6, TBCC, MCC, HADHA, ACOT8,
MAPRE2, SERPINC1, CLEC4M, LDHC, RNF224, GPR3, CD300C, CEP128, EIF5B, TXNDC9, YWHAE, ARL2, NME8, MZF1, NCOA4, TLE7, EIF3J, URM1, DOC2A, CDHR5, PDIA5, CCL7, ANKRD34C, NFIX, LRRC10B,
WFS1, H2BC4, GLRA2, TDRD9, RALGPS1, HSD3B7, ALDOC, SHCBP1L, WNT6, SOX12, INSYN2A, CKS1B, TDRD3, AADAC, GMFB, CSNK2A2, ALDH3B2, NFIL3, TRAIP, IRGQ, CREB3L4, OR8I2, HERPUD1, KCNJ10, ZMYND15,
CMTM1, SLC10A2, GPATCH3, DNAJC5B, IL17RE, NFE2L1, PARP9, E4F1, PGP, ECT2L, PRDX2, THSD8, UBE2A, CACNA1F, CFAP52, ACSM2B, RBMS3, TEKTIP1, RAMP3, BNIP3L, KRT34, IGSF10, NR2C2, TTC21B, CEP20,
CCDC157, SF3A1, HDAC8, HDLBP, EDAR, APOC3, FOSL1, TGFBR3, SLC25A23, PODNL1, ERAL1, SCAND3, CCDC185, SCN4A, KCNK16, PCDHA9, CCM2, POLH, XPO5, SEMA4A, CIZ1, HELT, IFFO1, SRPK3, NRSN1,
VDAC2, PDE6D, CDC23, AOAH, CCL28, OR5V1, COL4A5, PACS2, DMRTB1, TCAP, ZPBP2, NPFF, SPRY2, L3MBTL3, OR5AC2, ABCA8, TMC3, POP5, PTPRE, COQ8B, POU2AF3, WRAP73, P2RY10, GRPR, EXOC7,
ARL14EP, ELOVL5, SLC28A2, NALCN, SLC5A1, TUFT1, GABRA4, KNCN, SLC25A12, SLC68A1, CIMAP1B, TIPE2, ALDH1L2, SASH1, RAB12, HSPBP1, FEZ2, RTN4IP1, AVPI1, AK3, CRYGB, PTPN14, PGAM5, INTS7, DTL,
GLIPR2, IL22RA1, DHX9, CDC25B, ATP13A2, WDSUB1, CBLN4, HSD17B1, SLFN12L, PRKAA2, DPYSL2, PNMA2, NME1, RHEBL1, KNDC1, GABRB3, ZIC5, MAP3K3, EIF4E, MIIP, PTPRN2, HIPK2, NTNG2, HMG20A, RNF25,
GUCA2B, SBNO2, NUMB, TANC1, TXNDC8, BRIP1, PTGDR2, SERGEF, AMIGO3, ABCD2, CCDC30, CCR5AS, OR13J1, CFAP54, S1PR4, CDCA4, PPP1CC, MT1X, CUL7, OSBP2, RABL3, GTF2E1, PDLIM2, COL12A1, PSMA7,
RPL23A, KRT35, CHST12, CRB3, NRROS, SH3GLB2, PYCARD, GPR25, NFKBIZ, PAPSS2, ADCY8, PPCDC, MND1, HCST, SMYD2, ARHGEF39, HAO1, SLC44A5, DNAH9, TM7SF2, KCNE1, HADHB, INF2, MTHFD1L, RXFP4,
NKX6-2, PRXL2A, SEPSECS, DPY19L3, SNRNP200, TRIM41, LNX1, TOPORS, ENTPD8, GRHPR, GABRA2, TMEM74, SART1, CLDN15, ADGRB3, CXCL10, GMDS, B3GAT1, SPATA2L, RNPEPL1, ATN1, HOOK3, CKM, F12, UBAC1,
PLCL1, CCN4, UCN, TCOF1, ANKRD44, CTCF, UPK1A, HAND2, IGF1, MYOZ3, GNG13, NR1I2, BRF2, PIK3AP1, AQP11, TARS1, EXOC5, AP5M1, C8G, DUOX2, MAD1L1, NUDT1, BAHCC1, CAMK2B, TEK,
FERRY3, LGI4, ZKSCAN2, FUT9, IFT46, ARCN1, GATAD1, UTP25, SPATA18, FOXO6, SLC16A13, OR6X1, CLU, CCL2, ILKAP, TMEM129, IL12B, HLA-DMB, CDC42EP4, BANK1, MYH9, TFF3, CCL27, MRPS24, HMGA2,
CDT1, GSC2, ENOPH1, ATP6V1H, CC2D1B, PRELP, CLCA2, NDUFB4, NKX3-2, PEG3, COX20, USP29, RAB42, REEP5, ZNF627, PGAP1, NDFIP1, SPRYD4, PIGB, SRRT, GPHB5, OR6C68, SHQ1, DHX8, TMEM71,
PPP2R2A, RNF170, UCP1, ACSS3, AGBL3, DHODH, ACTL7A, KANSL1L, CCNJ, PADI4, TMEM229B, ALPK3, GFRA1, SLC5A6, SPSB3, EVI2B, ZDHHC23, AKAP13, RGS2, ERI3, NAA10, ARHGAP4, CRISP3, SYT8, GPC4,
SFRP2, G0S2, PTGER1, DNAJC5, CD55, DNAJC19, KCTD7, DGKG, NMNAT2, SEMA3D, DUSP6, CBFB, PRSS8, SAMTOR, ADAM11, FZD7, PCTP, WDR88, TACR1, ST8SIA2, IL4, SETD2, C1QL2, DUOXA2, IL12RB1,
ACTN1, RAB40C, TBC1D9B, MORC1, MYCBPAP, TBKBP1, KLRC1, MTNR1A, MIPEP, KDELR3, NEURL1, GCNT4, AIF1, ARID1A, PRKCSH, DERL3, ARRDC1, FTO, SPDEF, RUNX1, SELPLG, DAPP1, LDHB, TINF2, CFAP36,
WDR86, AGPAT1, OR13H1, WDR31, CIMAP3, DRC10, NR2F6, AP5Z1, COX10, SUGT1, WDR1, UNC13D, ENTPD7, ALK, PRRC1, PHF7, MAGI1, STX2, SCAMP1, FBXL20, RABGGTA, ZNF804B, TBC1D8, SLURP1, SLC9A1,
ETFBKMT, PDZK1IP1, NAA30, PIAS4, PFN1, SND1, CYP7B1, TEX13B, SKA1, ATP2B3, STRIP2, ARRDC3, ST20-MTHFS, CIAO1, TMEM127, DENND11, TRIM22, EID3, SOS1, MBD1, PTGES2, SYCE1L, TMEM223, CDADC1, KRT8,
PRSS53, XPC, LSM3, ARNT2, TH, EIF2B3, NDST2, P2RX6, CST3, LRFN2, SSUH2, MPZL1, EPN2, KCNH7, PHYKPL, FBXW10, ZDHHC4, UBA52, CFAP90, SCRN2, NADK2, CLDN20, TSPYL1, GOLM2, CETN1,
LARP1B, PLPPR3, FDPS, UNC93B1, ANKS1A, CPB2, PM20D1, ASPH, DNM3, SLAMF9, TCL1A, FAM32A, DOK4, ADGRB2, OR9I1, DNAJC3, GDPD1, CPSF4L, ZCCHC9, MGAT5, NFYA, OARD1, FGF6, BECN1, UPRT,
MTCH1, RALGAPA1, ZNRD2, KRT16, EVA1B, GUSB, SLC16A9, ADRA2A, SMIM17, INAFM1, PDE8B, RBM7, NNMT, CADM3, TMEM270, DENR, COL5A2, LRFN3, WDR27, METAP1D, PYY, AP5S1, PYGL, MYZAP, LRATD1,
DHX34, ATG13, CACNA2D2, NEGR1, TMEM185A, EPHB2, PMS2, AIMP2, PTPN13, ANKRD54, ASZ1, ZFP36L2, POPDC1, PIGW, AP1S1, IL16, ACVRL1, PDK2, JAK2, RARS2, ORC3, YPEL5, LAMTOR1, EIF4ENIF1, ARHGAP25,
CRH, TNFSF18, BEAN1, PROM2, TXN2, DOCK9, NAGLU, DNAJC14, FTSJ3, ORAI2, PSMC5, VTI1A, ZDHHC6, NTN4, PABPC3, IFT54, IAPP, UVSSA, ZNF438, TERF2, ZDHHC1, PLEKHM2, TSPYL5, ZSCAN29, RPL22L1,
MNX1, NPAT, ATM, STARD6, GPD1L, SCO2, SRY, MANBAL, OR56B4, SNED1, CEP41, NCOA2, ARIH2, DCBLD1, NKAIN2, LYSMD4, AKR1B10, TIMM8A, NKX2-4, GSK3A, POLR1D, YIPF3, TNS3, LRRN2, EGR4
